Relations of Homo sapiens LIX1L in curated interaction databases, through Pathway Commons

LIX1L interacts with CAPNS2 (IntAct/BioGRID) [PMID 26186194, 28514442, 33961781]; DCHS1 (BioGRID) [PMID 33961781]; EIF4H (BioGRID) [PMID 26344197]; FAT4 (BioGRID) [PMID 33961781]; GGA1 (BioGRID) [PMID 26344197]; GPD2 (BioGRID) [PMID 33961781]; HNRNPH1 (BioGRID) [PMID 26760575]; MAPT (IntAct) [PMID 26269332]; MOV10 (BioGRID) [PMID 22658674]; NONO (IntAct/BioGRID) [PMID 30021884]; NXF1 (BioGRID) [PMID 22658674]; SNX27 (BioGRID) [PMID 34315543]; TRIM25 (BioGRID) [PMID 26344197].